Organism: Rattus norvegicus
Source: Rat Genome Database disease ontology annotations
Evidence codes: ISO sequence orthology; ISS sequence or structural similarity

Genes annotated directly (20):
- Cd79b (CD79b molecule): treatment, ISO PMID:17374736
- Cd40 (CD40 molecule): susceptibility, ISO PMID:20473910
- Cd40lg (CD40 ligand): ISO PMID:25582824
- Rarres1 (retinoic acid receptor responder 1): ISS from MouseDO
- Tyms (thymidylate synthetase): ISO from CTD PMID:16410450
- Atp6v1b2 (ATPase H+ transporting V1 subunit B2): ISO from CTD PMID:26691987
- Irf4 (interferon regulatory factor 4): severity, ISO PMID:17296585
- Bcl2 (BCL2, apoptosis regulator): ISO from CTD PMID:12855623; ISO PMID:3287162 | susceptibility, ISO PMID:16671111
- Kmt2d (lysine methyltransferase 2D): ISO from CTD PMID:24362818
- Ezh2 (enhancer of zeste 2 polycomb repressive complex 2 subunit): ISO from CTD PMID:24362818
- Mthfr (methylenetetrahydrofolate reductase): ISO from CTD PMID:16410450
- Myd88 (MYD88, innate immune signal transduction adaptor): ISO from CTD PMID:24362818
- Mtr (5-methyltetrahydrofolate-homocysteine methyltransferase): ISO from CTD PMID:16410450
- Kdsr (3-ketodihydrosphingosine reductase): ISO from CTD PMID:25526675; ISO PMID:8417785
- Atp6ap1 (ATPase H+ transporting accessory protein 1): ISO from CTD PMID:26691987
- Rragc (Ras-related GTP binding C): ISO from CTD PMID:26691987
- Bcl10 (BCL10, immune signaling adaptor): ISO from ClinVar
- Ebf1 (EBF transcription factor 1): ISO from CTD PMID:24362818
- Tnfaip3 (TNF alpha induced protein 3): ISO from CTD PMID:24362818
- Crebbp (CREB binding lysine acetyltransferase): ISO from CTD PMID:24362818

Disease: follicular lymphoma
A B-cell lymphoma that is characterized as an indolent non-Hodgkin's lymphoma and has material basis in follicle center B-cells (centrocytes and centroblasts).
Identifier: DOID:0050873
Synonyms: BCL2 apoptosis regulator; Brill Symmers disease; Follicular Large Cell Lymphoma; follicular large-cell lymphomas; Follicular Lymphomas; Follicular Mixed Cell Lymphoma
Parent terms: is a B-cell lymphoma
